neuron migration
Canis lupus familiaris, Gene Ontology annotations

The characteristic movement of an immature neuron from germinal zones to specific positions where they will reside as they mature.

Identifier: GO:0001764
Synonyms: neuron chemotaxis; neuronal migration
Parent terms: is a cell migration; part of generation of neurons
Child terms with annotated genes: gonadotrophin-releasing hormone neuronal migration to the hypothalamus (4); motor neuron migration (2); radial glia-guided pyramidal neuron migration (1)
Aspect: biological process
Evidence codes: IBA biological aspect of ancestor; IEA electronic annotation; ISS sequence or structural similarity

Genes annotated directly (4):
- ASTN1 (astrotactin 1): involved in, IEA; IBA
- POMGNT2 (protein O-linked mannose N-acetylglucosaminyltransferase 2 (beta 1,4-)): involved in, ISS
- RAC1 (Rac family small GTPase 1): involved in, ISS
- RAPGEF2 (Rap guanine nucleotide exchange factor 2): involved in, ISS

Genes annotated directly: involved in, IBA; IEA (11):
ABI3, NAV1, SDCCAG8, ABI1, DCDC2, DAB1, KIAA0319L, TRIM46, KIAA0319, DISC1, ABI2

Genes annotated directly: involved in, IBA (4):
ACAP3, DCC, NEO1, SH3RF1

Genes annotated directly: involved in, IEA (13):
ASTN2, FAT3, RELN, NOTCH3, TUBGCP2, ELP3, NRP2, NDNF, MDGA1, DCX, CDK5R1, LRP12, CEP85L

Further genes annotated to more specific terms (5):
LHX1, PLXNA1, SEMA3E, VEGFA, ZMIZ1
